Organism: Drosophila melanogaster
Source: Alliance of Genome Resources disease annotations
Evidence codes: IEA electronic annotation

Associated genes (1):
- Pits (Protein interacting with Ttk69 and Sin3A): implicated, CEC (Mi{Trojan-GAL4.1}Pits<MI02926-TG4.1>) PMID:30057031; CEC (P{KK108903}unspecified) PMID:30057031; CEA (Mi{Trojan-GAL4.1}Pits<MI02926-TG4.1>) PMID:36476864; 5 more | implicated via orthology, IEA based on IRF2BPL (Hsa)

Disease: neurodevelopmental disorder with regression, abnormal movements, loss of speech, and seizures
A neurodegenerative disease that is characterized by neurodevelopmental regression that became apparent between 2 and 10 years of age after normal early development in most patients, although a few had mild early delays and that has material basis in heterozygous mutation in the IRF2BPL gene on chromosome 14q24.
Identifier: DOID:0081327
Synonyms: NEDAMSS
Parent terms: is a neurodegenerative disease; is a epilepsy; is a Neurodevelopmental Disorders
